DNA biosynthetic process
Macaca mulatta, Gene Ontology annotations

The biosynthetic process resulting in the formation of DNA.

Identifier: GO:0071897
Synonyms: DNA anabolism; DNA biosynthesis; DNA formation; DNA synthesis
Parent terms: is a DNA metabolic process; is a nucleic acid biosynthetic process
Child terms with annotated genes: DNA synthesis involved in DNA repair (16); RNA-templated DNA biosynthetic process (45); DNA synthesis involved in DNA replication (20)
Aspect: biological process
Evidence codes: IEA electronic annotation

Genes annotated directly: involved in, IEA (18):
DNTT, LIG3, POLK, REV1, LIG4, TERT, POLB, POLD1, NYNRIN, POLL, POLD2, POLM, LIG1, A0A5F7Z7S6, LOC719262, POLG, REV3L, POLA1

Further genes annotated to more specific terms (71):
- A0A5F7Z8Z3
- RRM2 (ribonucleotide reductase regulatory subunit M2)
- VCP (valosin containing protein)
- ZBTB1 (zinc finger and BTB domain containing 1)
- POLE (DNA polymerase epsilon, catalytic subunit)
- A0A5F7ZBV9
- HROB (homologous recombination factor with OB-fold)
- POLH (DNA polymerase eta)
- A0A5F8ALL2
- POLD4 (DNA polymerase delta 4, accessory subunit)
- NHP2 (NHP2 ribonucleoprotein)
- A0A5F7ZIA3
- A0A5F8AR17
- PCNA (proliferating cell nuclear antigen)
- WRNIP1 (WRN helicase interacting protein 1)
- SIRT1 (sirtuin 1)
- POLDIP2 (DNA polymerase delta interacting protein 2)
- A0A1D5QRA2
- WRAP53 (WD repeat containing antisense to TP53)
- HMBOX1 (homeobox containing 1)
- POT1 (protection of telomeres 1)
- A0A5F8AFW1
- A0A5F8AGL5
- A0A5F8ALF4
- PRIMPOL (primase and DNA directed polymerase)
- A0A5F7ZDG8
- POLI (DNA polymerase iota)
- SPRTN (SprT-like N-terminal domain)
- A0A5F8A103
- A0A5F7ZKA1
- A0A5F7ZA72
- RPA1 (replication protein A1)
- A0A5F7ZY91
- POLE2 (DNA polymerase epsilon 2, accessory subunit)
- XRCC5 (X-ray repair cross complementing 5)
- A0A5F7ZX02
- GAR1 (GAR1 ribonucleoprotein)
- DTL (denticleless E3 ubiquitin protein ligase homolog)
- WRN (WRN RecQ like helicase)
- POLN (DNA polymerase nu)
- A0A5F8A7E5
- A0A5F7ZUD2
- A0A5F8ACK1
- TEP1 (telomerase associated protein 1)
- RRM2B (ribonucleotide reductase regulatory TP53 inducible subunit M2B)
- POLD3 (DNA polymerase delta 3, accessory subunit)
- RRM1 (ribonucleotide reductase catalytic subunit M1)
- NOP10 (NOP10 ribonucleoprotein)
- TK1 (thymidine kinase 1)
- DKC1 (dyskerin pseudouridine synthase 1)
- TERF2 (telomeric repeat binding factor 2)
- A0A5F7ZV64
- HSP90AA1 (heat shock protein 90 alpha family class A member 1)
- A0A5F7ZZ33
- ACD (ACD shelterin complex subunit and telomerase recruitment factor)
- TERF1 (telomeric repeat binding factor 1)
- RAD50 (RAD50 double strand break repair protein)
- A0A5F7ZPG5
- A0A5F8A0F8
- A0A5F7ZZ89
- SPATA22 (spermatogenesis associated 22)
- SYCP1 (synaptonemal complex protein 1)
- PTGES3 (prostaglandin E synthase 3)
- A0A5F8AGV2
- A0A5F8A5A2
- A0A5F8ARJ5
- CDKN2D (cyclin dependent kinase inhibitor 2D)
- MAD2L2 (mitotic arrest deficient 2 like 2)
- POLQ (DNA polymerase theta)
- PCLAF (PCNA clamp associated factor)
- HSP90AB1 (heat shock protein 90 alpha family class B member 1)
